# autosomal recessive congenital nystagmus 8

Organism: Homo sapiens
Source: Rat Genome Database disease ontology annotations
Evidence codes: IAGP association of genotype and phenotype

An autosomal recessive congenital nystagmus characterized by the presence of bilateral horizontal nystagmus in the absence of other neurologic signs or symptoms and that has material basis in homozygous mutation in the ROBO1 gene on chromosome 3p12.3.

Genes annotated directly (1):
- ROBO1 (roundabout guidance receptor 1): IAGP from OMIM

Identifier: DOID:0061178
Synonyms: congenital nystagmus 8; congenital nystagmus 8, autosomal recessive; NYS8
Parent terms: is a autosomal recessive congenital nystagmus
